TG(20:2n6/22:1(13Z)/o-18:0)
Homo sapiens, Harmonizome dataset HMDB Metabolites of Enzymes

Link: http://www.hmdb.ca/metabolites/HMDB53445
Set type: metabolite
Association: protein-metabolite associations by manual literature curation
Measurement: association by literature curation

Genes (34):
APOA1, APOA4, APOA5, APOB, APOC3, APOE, CD36, CEL, CES1, CETP, CPT1A, CPT1B, CPT2, DGAT1, DGAT2, LIPA, LIPC, LIPE, LIPF, LIPG, LPL, MGLL, MOGAT1, MOGAT2, MOGAT3,
MTTP, P4HB, PLB1, PNLIP, PNLIPRP1, PNLIPRP2, PNPLA3, PNPLA4, SLC27A1
